# tibialis posterior

Organism: Homo sapiens
Source: Harmonizome dataset TISSUES Text-mining Tissue Protein Expression Evidence Scores
Set type: tissue
Association: protein-tissue associations from automated text-mining of biomedical literature
Measurement: association by text-mining

A deeply situated muscle that arises from the tibia and fibula, interosseous membrane, and intermuscular septa, that is inserted by a tendon passing under the medial malleolus into the navicular and first cuneiform bones, and that flexes the foot in the direction of the sole and tends to invert it. (BRENDA Tissue and Enzyme Source Ontology, BTO_0000867)

Genes (38):
- PGRMC2 (progesterone receptor membrane component 2)
- CLCN1 (chloride voltage-gated channel 1)
- SGCG (sarcoglycan gamma)
- PTBP2 (polypyrimidine tract binding protein 2)
- PARVA (parvin alpha)
- ADGRL4 (adhesion G protein-coupled receptor L4)
- SNRPA (small nuclear ribonucleoprotein polypeptide A)
- SRMS (src-related kinase lacking C-terminal regulatory tyrosine and N-terminal myristylation sites)
- CYP27A1 (cytochrome P450 family 27 subfamily A member 1)
- BGN (biglycan)
- ACAN (aggrecan)
- CLEC3B (C-type lectin domain family 3 member B)
- ADAMTS1 (ADAM metallopeptidase with thrombospondin type 1 motif 1)
- PTBP1 (polypyrimidine tract binding protein 1)
- CPN1 (carboxypeptidase N subunit 1)
- FABP3 (fatty acid binding protein 3)
- MUSK (muscle associated receptor tyrosine kinase)
- BCKDHA (branched chain keto acid dehydrogenase E1 subunit alpha)
- SCN4A (sodium voltage-gated channel alpha subunit 4)
- PMP22 (peripheral myelin protein 22)
- PFN2 (profilin 2)
- FLNA (filamin A)
- VCAN (versican)
- COL1A1 (collagen type I alpha 1 chain)
- CAMP (cathelicidin antimicrobial peptide)
- COL18A1 (collagen type XVIII alpha 1 chain)
- F8 (coagulation factor VIII)
- IDH2 (isocitrate dehydrogenase (NADP(+)) 2)
- MDH2 (malate dehydrogenase 2)
- MDH1 (malate dehydrogenase 1)
- HBA2 (hemoglobin subunit alpha 2)
- DCN (decorin)
- NOTCH1 (notch receptor 1)
- PIK3C2A (phosphatidylinositol-4-phosphate 3-kinase catalytic subunit type 2 alpha)
- MMP13 (matrix metallopeptidase 13)
- DMD (dystrophin)
- MMP3 (matrix metallopeptidase 3)
- KDR (kinase insert domain receptor)
